MP:0001391 abnormal tail movements
Mus musculus, Enrichr library MGI Mammalian Phenotype 2017

Set type: genes associated with a phenotype

Genes (18):
Bmal1, Cadm1, Cdh8, Cgas, Col1a1, Cpap, Dab1, Elk4, Herc3, Ndufs3, Prkn, Pura, Scn10a, Scx, Scyl1, Thbs2, Tnfaip1, Vangl2
